Dilated Proximal Convoluted Tubule MP:0009050
Mus musculus, Enrichr library MGI Mammalian Phenotype Level 4 2024

Set type: genes associated with a phenotype
Resource: http://www.informatics.jax.org/

Genes (22):
Alms1, Arhgap35, Bcl2, Cdh4, Col4a1, Dzip1l, Fgfr2, Gadd45a, Ift88, Invs, Kirrel1, Nek8, Nphs1, Nphs2, Pkhd1, Pmm2, Pkd1, Pkd2, Tns1, Tfap2b, Vegfa, Wwtr1
